Set: Amyloidosis AA
Species: Homo sapiens
Database: Enrichr library Rare Diseases AutoRIF Gene Lists
Set type: genes associated with a disease
Resource: https://amp.pharm.mssm.edu/geneshot/

Genes (194):
ABCA1 ABO ACE ACR ADA ADAM10 ADAM9 AFM AGA AGER AGT AGTR2 ALB ALOX5 APC APLP1 APOA1 APOA2 APOC2 APOE APP ARC ARNT B2M BABAM2
BACE1 BAD BAX BCL2 BCR BGN C2 C3 CAD CALCA CAPS CAPS2 CASP1 CASP3 CAST CCL5 CCR4 CCR5 CD14 CD27 CD38 CD4 CD68 CD70 CDA
CDK5 CGN CHAT CHIA CIC CIT COIL COQ9 CRP CSK CST3 CTSK CTSL CXCL12 CXCR4 DCN DDT DHCR24 ECD EEA1 EFS EGF EGFR EMB ENDOU
EPO F2 F3 FAP FAS FGF2 FOS FOXP3 FRY GAA GADD45B GAL GAN GAPDH GCA GCG GSS HBEGF HDC HLA-B HLA-DRB1 HMGB1 HMOX1 HP HPRT1
IAPP IDE IL10 IL18 IL1RN IL6 IL6R INS IRF4 ITCH JAK2 KIN KIT KY LCAT LECT2 LEPR LIF LPO MAK MAL MAPK1 MAPT MARCO MARS1
MBL2 MEFV MFGE8 MGAT3 MPG MPL MPO MSN MUC2 MVK MYC MYD88 NCSTN NLRP12 NLRP3 NMB NMS NODAL NOS2 NOS3 NTM PKD2 POLI POLL POMC
PRKN PSEN1 PSEN2 PSMB1 PSTPIP1 PTGS2 PTH PTS PYCARD RBP4 REL REN RHD RHOA RIDA S100A12 SAA1 SAA2 SAA4 SCD SCT SDC1 SHD SLC7A7 SORCS1
SPR SSB STAR STAT3 SYK TG TGFB1 TGFB2 TLE5 TLR2 TLR3 TLR4 TNF TNFRSF1A TNFRSF1B TNN TTR TYR ZDHHC13
